Set: Gustatory areas, layer 4
Species: Mus musculus (genes given as human orthologs)
Database: Harmonizome dataset Allen Brain Atlas Adult Mouse Brain Tissue Gene Expression Profiles
Set type: tissue
Association: gene-tissue associations by differential expression of gene across tissues
Measurement: gene expression by in situ hybridization

High expression (863):
MEAF6, FBXO42, PCNX2, FAT3, POLR2K, PCDHA6, ANAPC13, HAAO, NFYB, BNIP3, PSMD8, PPFIA3, ABCC9, ZNF32, PDC, PDGFA, ACO1, BAG4, FGL1, SNX18, PAICS, SRR, FAT1, COMMD4, CEP55,
FBXO27, ZFYVE27, MACROD2, PPM1K, WSB2, PADI1, CLIC5, SAPCD2, FOXD2, C12orf71, EFHD2, VPS8, ZDHHC2, LRRC57, LCN10, PPP1R3F, STUB1, DISC1, OR10P1, HGF, RNASEH1, CCL21, RTN4, RAD18, CHIT1,
GRPR, ATP1A1, C10orf62, CELA2A, ALKBH8, THY1, ST6GAL2, RPUSD1, SLC30A4, CYTIP, SLC4A11, FYRD1, SPIRE1, ATP1B1, SOX18, TSTD2, CLSPN, TBXA2R, INSIG2, HSD17B14, KATNAL1, CASP3, ZKSCAN8, ERCC4, DUSP29,
G2E3, LENG9, MAPK8IP2, CYCS, PCIF1, RTL1, OLFM1, GARIN5A, EIF2B4, ZNF469, AKNAD1, GSDMA, MERTK, REX1BD, NAA16, EHBP1, GMIP, PIK3R5, SLITRK5, RGS4, TCEA3, HOOK2, JMJD4, PAOX, APOM,
DNAAF6, CCDC181, YPEL3, OR5A1, WDR12, DNTTIP2, SLC25A44, XTBD1, AGER, BACC1, ZNF410, CFLAR, ENTPD5, ZMYND15, TRIM45, RNF217, FGD2, DPH7, MRPL58, CHRND, MYRIP, PCLAF, MSH4, TSPEAR, ACTN4,
GCC2, WARS2, GIMAP8, CCHCR1, KCNH5, BCL7C, MTERF4, LARP1, USP10, TMEM221, ROM1, FNTB, BRAP, SLPI, PDS5B, C19orf67, AFAP1L1, FAM110D, BLZF1, FANCG, MTA1, KDM7A, SAMD4B, TRMT61A, CDK6,
DPP10, NTM, KCNMB3, AP3S1, DTX3L, MUC5B, SHPK, MUS81, HOXB2, APBA2, CWC25, TTC33, METTL13, NFATC4, TSEN34, MAT2B, EFL1, RMND5B, CASP7, RARS2, MCEE, MTPN, PSRC1, ZFAND4, ST14,
ANKRD26, ANKRD33B, B3GNT3, GIPR, LARS1, PAX4, HNF1A, CCDC81, LRRC66, ADCY2, PTRH2, SCUBE1, CCNE1, MBD2, LOC101928220, EXTL1, MYCT1, TSLP, ALG6, THOP1, GPATCH1, SELENOK, TLX2, ZNF697, MIP,
ATP6V1G2, CNR2, PPP1R3C, AGA, DUT, LACTB, TYROBP, SLC1A1, SPC24, DDA1, EPN2, GLIS1, DPP3, ZNHIT2, ECD, RAB7A, ANGPT2, IRX6, TMEM120B, TAOK1, LPP, C6orf141, TVP23B, TMOD4, ILF2,
HNRNPF, HOXD13, TIMM8B, MYOF, E2F7, RCCD1, SERTAD2, GCC1, UBXN11, ADAM33, SPPL2C, RABGEF1, PTEN, ACSL4, N4BP2L2, PIP4K2A, PPP2R2C, SGTB, SSU72, TBC1D20, ACTG1, DPH1, SIRPA, CCDC73, METAP2,
MMADHC, TEX10, PRSS16, MINDY2, PHF24, SPATS2L, RNF146, POU5F1, CLPS, FBXL18, DNASE2B, POLR2E, SUGCT, CPLX4, CTRB2, TBC1D32, USH1C, MBNL2, SLC17A5, MINDY4, ZBED3, BUD13, SEC63, YJU2, MGAT5B,
ACBD6, CELSR2, NUDT1, ZBTB34, STK25, NEURL4, ARHGEF39, SNF8, SYNPO2L, ZNF395, PKDREJ, MED10, COL20A1, FCSK, MAP3K10, ZCCHC3, KRT77, ACVR1B, KLHL41, ODAPH, SNX13, DDX60, NANOS2, UBE2Q1, C2orf69,
YAP1, ALDH3A1, GDAP2, XKR5, POLR3C, NUDT14, CCNG2, TRPC4AP, SPP2, HELQ, OTUD6A, EIF2S1, ALDH1B1, RAB6A, SOX30, FBXO48, NPHP4, CCDC175, ADCK1, SPSB3, ADGRF3, NDFIP2, ATP2B2, VPS72, HAPSTR1,
POMK, CLEC5A, GPR158, TRIM71, ACKR2, COMMD10, IER5L, EP300, FBXO45, SPZ1, B4GALT6, DPCD, RIGI, DRP2, HAO2, ITPA, KCTD11, ADORA2B, ERICH6, PALM2AKAP2, CEP95, ALKBH1, MICAL1, PADI3, RNF38,
OTC, CRY2, LYZL1, SLC10A7, WDR33, CREB3L4, DCBLD2, PHACTR1, PDSS2, MIOS, RSPO4, CNOT1, VSTM2B, BNIP1, DENND4A, CWC22, GMNN, ARL8B, CMKLR1, KLK5, PINX1, TMEM247, PCSK9, RBM15B, MOB1A,
PPP2CB, CCNT1, RNF138, HCFC2, ZNF777, CD300LD, CASQ1, LRRIQ1, JAZF1, FRAS1, ITGA2B, FHL2, ADRA1D, C3orf70, MRM3, ZNF148, CTU1, RHBG, FAM171A2, STX1A, SORT1, UCP3, ASXL3, DIABLO, ZNF236,
NETO2, JDP2, CNOT7, ADAMTS8, ABCD2, RLN1, AP5M1, NQO1, MOB1B, DMC1, PHRF1, FAM171B, OR2T8, LTB, MRPL38, CASC3, MYL4, MIXL1, S100A9, PLIN1, ZNF394, SORL1, SERTAD3, TRAPPC2, DAB2IP,
PRPF39, SERPINB4, KLF10, EXD2, HOXB3, RDH12, TMC1, BRIP1, RNF151, ASPG, SORBS2, AMBP, GAPDHS, GADL1, EFTUD2, CEBPD, TMEM132D, SDK1, FUT1, DNASE1L1, CCL5, MYO10, TRIB2, PROKR1, SKAP1,
ADGRA2, CAV2, SMTNL1, NPM2, SPRTN, RETREG2, TAF7L, CTNNA2, MEP1A, FIRRM, PIK3R1, CATSPERZ, DOLPP1, TMEM215, HACE1, HOXC11, TAL2, ECM1, EGR4, COL7A1, PRKCI, MYO18A, CDC34, HINT3, POLR3D,
WNT11, LMTK2, TRPM5, INTS7, ANKRD13C, TRPM8, CDH10, NXT1, RCOR1, LASP1, SELENOT, PRKCB, FRRS1L, FGR, PIAS4, ZBTB24, CRK, VPS13A, HRAS, NEIL2, CCDC83, MAN2A1, ABCB11, POLR3A, FIGLA,
TMEM14A, PGAP3, FAM32A, MYO9B, TP53INP1, PFDN1, MND1, PLXND1, CLIC1, CFAP276, MFSD8, CDC26, PLAUR, MGAT2, ACER1, UCHL5, USP15, HINT2, ARL5C, ELL, ZNF830, HNRNPUL2, HHIPL2, SNCB, ZDHHC5,
PEX2, PCDHA13, MED9, PITX3, TMEM138, CCKBR, KCNJ1, MRAS, FBXO6, SCN3A, FBXO16, YAE1, CCDC166, RIMBP2, GGT6, BRSK2, CORO1B, ADAP1, PAMR1, DDX27, ABTB1, RABIF, RBM44, FBXO47, CD8A,
CCNG1, RMND1, NEXN, EXT2, LY6E, PABPC4L, RNF166, WASF3, PPP4R2, RAB12, OCRL, KAT14, DGKE, CNNM3, ASPSCR1, ACTR1B, IKZF5, MED1, AP5B1, SDF2L1, TMEM95, LOC102723545, PCDHB4, THAP11, CSTF3,
TARM1, HSD11B1, PTN, UBALD2, C5orf52, TPP2, LGI1, PRKAR2B, MPIG6B, DUSP9, ZBTB22, LSM1, ARFIP2, CRTC2, LINS1, KIAA1549L, ABCB6, TCEAL5, SPIB, CACNB4, P2RX1, PDZD11, EMC4, IPO7, SNAI2,
RALA, ZNF879, PRPF8, PRSS22, HEBP2, CABP2, MAST3, ADAM7, FBXO43, SORCS3, HCRTR2, DRC5, KIAA0319, TPK1, BBIP1, SECISBP2L, ITGB6, ARL11, CYB5B, EXOSC6, FARP1, LRRN4CL, XKR7, NAA60, KRT23,
SCN11A, SLC68A1, ANKRA2, PIGK, HDAC4, ZNF628, ZBTB10, ADAMTSL4, NMT1, CCDC9, PRRC2B, KIF17, CTNND2, OVOS2P, PRR15L, EPOP, ARMC8, STARD3, RNASE6, ARFGAP3, NUSAP1, DTX4, GNGT1, KAT2A, H2AC25,
RSPH6A, URB1, RNF130, NPAT, SOAT2, OSGEP, SRL, DHTKD1, RBKS, LYSET, BRD7, TSLIG3B, EXTL3, GJB4, UBL4A, MXD4, ABCA6, ZNF580, DPY30, TECPR2, OR1L6, POLR2F, TCAP, REN, PSMD2,
ZC3H18, MYLK3, THBS4, NELFE, GNB1, DPPA5, FAAH, SMNDC1, FZD2, RAD52, BFAR, SNAP25, POLM, ELK3, MORC2, PTPRJ, KCNK2, WRAP53, GCA, NUMB, ZNF281, ZNF317, ZC3H12A, METTL23, RALGAPA1,
HTR2A, ATP6V1D, ADD2, ZNF623, PDE8B, MRPL40, LRWD1, FBF1, C2orf68, MYOG, ABCE1, UGT2B10, ADAMTS9, CUL7, ASCC1, SYNC, RYBP, GNG10, DHX38, DSN1, KISS1R, REEP3, MESP2, SFRP4, BLM,
SUPT3H, CLINT1, CSNK2B, EPB41L2, ARHGEF25, TPPP2, C1QTNF4, PDZRN4, FKBP14, ARHGAP32, ZNF652, NECTIN3, EXOC7, PAK1, C1orf185, MAGI3, RUNX1, RNF10, WRAP73, ELOC, DLGAP3, DUSP13B, GJD3, TRAPPC6B, SRARP,
SAMD3, HDDC3, SAA1, ARK2C, THNSL2, POP5, REM2, ATG4C, GLE1, TRAK2, CHD5, RPL12, AGXT, ZNF366, ESPNL, CST5, LKAAEAR1, ATP4A, NSG2, CD6, KLC3, LTO1, GPM6A, CACTIN, WASF2,
VPS26C, CIMIP6, C12orf56, MZB1, SPATA31F1, F11R, DKC1, SNX12, TERF1, ACTR2, FCRL5, FKBP8, KCNT2, ADAT1, MGAM, BCAS2, RAB9A, IFT56, ARL15, LRRC52, RXRG, KCTD14, WDR41, NABP2, DKKL1,
KCTD17, TM9SF3, HECW2, CHD9, SPACA4, FBXL3, EID3, FSTL4, CD19, SLC39A10, PREX1, RPF2, NVL, C1QTNF9B, DPEP3, PDIA2, LDLRAD4, PIK3AP1, PPP1R12A, CPB1, BAZ1A, SLC35G6, NAGK, TMEM98, FANCD2OS,
ERCC1, FZD3, IRF2BP1, MATN3, RAB5C, EMID1, CPA5, CDKL5, GPR160, ADAM10, ACP3, TXN2, MEGF9, GSC2, DPY19L1, SLITRK1, AOC3, PXMP2, HERC4, DHRS3, TRIM63, KLF12, PSMA5, ZNF282, ZFP42,
MON1B, POLD2, TREM2, ARHGEF17, CABP5, RTN1, MCEMP1, PRICKLE3, MAPK7, MS4A6A, TSPYL5, CLEC4F, MRPS21

Low expression (719):
RPN2, PARVA, GPR156, PRKAG3, SH3TC2, RNF170, CDC42EP5, LCT, ATAD5, BRF2, BOLL, ALDH1A2, AMPD3, STK36, APOBEC3B, KIAA1217, NUP58, DERA, MARCHF8, KIAA0040, SKIDA1, USP9X, TRIM56, NME8, WDR31,
FCHSD2, IRGM, CNTFR, APEH, SREBF1, ITGB1, PIM3, PELO, JUN, LRRC20, TMPRSS6, BCS1L, UTF1, SLC38A4, RPS15A, CKAP2L, RPL3L, C19orf38, ERAS, PLA2R1, SCN7A, TTR, PAH, CLDN10, AQP7,
SLC51A, S100A16, KIRREL2, ZCCHC7, TMUB1, HSPB8, TXNRD1, CYP51A1, ATP1A4, PPP2R5D, TAFA4, CHPT1, CRYBA2, TNFSF13B, SRGAP1, ANO6, MAGEA11, RHOA, SLC13A3, ACRV1, PTGES3L, INKA1, PAPPA2, IL17RB, HYAL1,
MFSD6L, TMEM184B, SNRK, SCP2, OR10V1, UQCRFS1, CARNS1, CLPB, PIGN, GABRG1, ACTN2, YOD1, C2, LY6G6D, AHCY, BSG, RPRD1A, RPE65, SIX3, ITGAX, MCM8, TRIM31, TAS1R3, ANKRD22, SWSAP1,
CISD1, MS4A7, TMEM80, SLC35E1, KCND3, PARP12, RIT2, AMTN, SECTM1, SBNO2, LTBP1, ZFP69, RAB11A, SNX4, PLEKHB2, CCDC47, PIK3R3, HAUS1, ICE2, OLIG1, LAMP2, VANGL1, MC3R, CMA1, CYSRT1,
TRIM9, FAM184A, LPAR6, TOB2, NINJ1, ZSWIM5, ARL2BP, A4GALT, RPS11, SPMIP10, TXNIP, MAGEL2, SLC22A8, MROH7, ZNF799, TLR7, FOS, RBM27, NACC1, NFIL3, RPS17, RASA1, FSTL1, TCF12, CENPN,
SCARA5, FOXP4, PRKN, NDST4, SDHAF3, GRK2, PHAX, BLTP2, CMTM8, ID3, CFD, SMARCD3, TMOD2, GLUL, ANKIB1, ACP2, USP8, ARRDC1, B3GNT5, PBLD, NARS2, MFSD2A, FGF14, FAM89B, HADH,
FBXO28, ABCA2, TMEM234, RAB9B, CNST, APBB1, TRIM68, GSTP1, TMX3, DCLK2, NOTCH3, DNAAF9, S100A3, MARF1, PIGT, RPL19, ADAD2, FLNA, PGF, POU4F1, JUNB, TP63, FSCN3, C5orf46, PPEF1,
OAZ1, INTS4, PKIG, SURF6, CACUL1, ELOVL6, VWA3A, DPYSL3, GNB3, VCL, IRS2, LRRC14B, RWDD4, PSMB7, TAF9B, PDLIM2, DPYSL5, TPST1, P3H2, SNAPIN, CTRC, AFF1, FAM181B, AHCYL2, LGALS3BP,
GDPD4, RARRES2, MLST8, TRIP4, WDFY1, KBTBD2, LONP2, PACS2, TOR4A, GPC6, PIAS2, CACNA1S, OR1M1, SORD, DPEP2, ALDH7A1, SRCAP, MTM1, TMBIM1, ZSCAN5B, UBE2L3, IFTAP, EEF2, ID4, ACSS2,
ARX, CDC73, ODF1, CDH23, BLOC1S1, CHD7, DNAJC19, GPAT2, AKNA, POLE3, PARP10, FAM228A, ZNF622, SCYL1, MRPL10, AKAP12, SMARCAL1, FERMT3, MTRR, MRAP2, PRR18, SLC25A53, OR51S1, VWCE, PAIP2,
TAF15, PDE9A, GMPS, FRS2, PDE6B, ARHGAP12, NT5C3A, RPS24, MAPK3, MAP3K1, FHL1, SNTB1, RACK1, CACYBP, TBC1D16, GABARAP, CES4A, PRDX1, JUP, PALM2AKAP2, MPG, TPCN2, FCER1A, HCN4, NIPSNAP2,
KRT27, TMEM190, WBP2NL, ORAI1, VPS53, TMEM163, SCAMP1, AMY2B, AVP, HAO1, STAMBPL1, STMND1, MEP1B, SLC7A6, SPARC, ERLIN1, GJA5, SRP19, SERINC5, STX16, ZCRB1, SLC25A3, FABP12, UGT2A3, LOC101928991,
UCK2, ADAMTS6, MGMT, MAST1, ZFP41, SMPD2, CLCN7, INCA1, GJB6, CD69, MUM1, FKBP9, OLFML1, RPS26, NRSN2, EP400, EFEMP2, IL40, TIFAB, C1orf52, LBH, DYNLT3, RAMP2, ATP10A, DLEC1,
ERICH6B, ELP2, NIPSNAP1, SLC2A1, ALPK3, PPP1R3B, CLASP2, DUSP2, SLC35A3, ZCCHC17, TBKBP1, MTERF3, KRT81, STX2, FAN1, PALB2, CRELD1, FASN, NIPA2, CEP85, DOCK6, DNAJA3, TMX1, PBRM1, AGAP1,
CTRL, SC5D, CSRP1, ANXA4, EVI2A, RPL17, QRSL1, PRMT2, PNKP, CACNA1C, SLC45A3, ZFP90, DNMT1, COPG2, CD81, ILF3, CRAMP1, DEPDC1, PPP2R1A, HADHB, CARMIL2, TVP23A, UBN2, PTGFR, KIAA1328,
PAPPA, C1orf50, RPL14, TSACC, CSNK2A1, GSN, TDRD1, PMP22, PGK2, LRRN2, AGPAT4, POLR2M, SNAPC4, KPNA4, WSB1, SLC23A2, MTHFD2, EIF3F, NAA80, CLASP1, CBLIF, SERPINF1, SHKBP1, SNORC, SLC7A13,
TRIM32, H2BC4, NSD2, HEMGN, FGFR1, TMEM14C, NDC1, SEMA4G, HSPG2, SMAD6, OR1J1, PCYT2, PSMC2, MMP7, HELB, TBC1D9B, STAT4, ABHD4, RAI14, INO80D, CCNDBP1, RSPH3, SLC25A17, SNAP29, ACAT1,
SEMA6D, HMGA1, SNRNP25, WDR35, NIPAL1, CBR3, ATG16L2, AUH, ATP5MJ, KCNE3, GRK4, CLIC6, FRAT1, ATP1A2, HMCN1, TMEM87B, ZNF276, FABP4, PTGDS, RAB20, UMPS, WDR36, ATP5PF, RUBCNL, SUN3,
BMP6, AIG1, NDUFS8, DGUOK, FPGS, UTP14C, RGS3, NTRK1, RUSF1, KCNN3, IL1R2, NR4A2, SERPING1, BLCAP, SCRIB, BICC1, NEURL3, KLF2, BCL2L1, CUEDC2, WSCD1, MITD1, SLC6A11, ERMARD, SDR9C7,
TSPAN8, SMC1A, SUFU, UBE3D, CHORDC1, NAGA, UBE3A, REC114, ALDH3B1, CD320, LINGO4, PLAC8L1, AGTRAP, ACSF3, SCRN2, UPF1, CAMK2D, RASIP1, TRPM3, TREML2, DNA2, ANKRD10, INSIG1, CACNB2, CD200,
UQCRC1, PI4K2B, USP6NL, PCBP4, SIRT1, ID1, SLC17A6, ZMIZ1, SOX10, DGAT1, ZBTB41, C1orf198, COL13A1, DNAJC18, DCN, SHARPIN, LOC102723903, LRRC71, GLRA4, STARD9, ARHGEF1, CD14, COL6A1, NDUFA9, CDH24,
AIDA, GALNT17, TSPAN2, BRD10, C1GALT1, LMO1, ISYNA1, SUOX, TIFA, MKRN1, DNM1L, TSN, BICRA, PIGP, BCAN, PTRHD1, EARS2, ZBTB12, ABAT, RCN2, SHISAL1, FA2H, DNAJC11, CEPT1, CTNNAL1,
PLXDC2, ST7, CCDC127, TIMM21, CHRNA3, SLC9A8, INTS9, UNC5B, CAT, PEX13, GULP1, HDLBP, TUBB3, NUP98, CA2, KCTD8, DNAAF2, XIAP, FGD1, SEC24A, NICN1, MBD4, IL5, ZNF780A, VWDE,
ATP5F1C, CUL1, HDAC6, FAM76B, NOL7, KLHL22, CHST2, AXDND1, CDKN2B, F2R, TCF7L1, SULT6B1, CLPX, CD164, NXNL2, FAM221B, FZD8, MRPS7, SS18L2, LZTFL1, CAPRIN2, ADAMTSL5, JAM3, GLRA2, DIP2A,
SLC25A12, TEX44, MED18, RMC1, SQLE, CLDN4, JARID2, RAD9A, MUL1, ACHE, TTC38, PAQR5, TESPA1, SSUH2, CYP2J2, FAM120B, CRYGN, SLC34A1, CD2AP, SGK2, PKD2L1, TTYH2, P4HB, PIGL, CACNG5,
GP2, FRRS1, KDM2B, TOPORS, ARHGAP36, DISP1, PPP4C, AIFM1, FZR1, CLMN, ODF2L, TMEM106C, C5orf15, ADD1, TMEM102, ITGB3BP, DCTN1, COL4A4, SCX, TDRD3, PIP4P2, TYR, NUBPL, KDM6B, CAB39,
CRYGS, PAFAH1B3, LMTK1, SLCO3A1, ANKMY2, UBD, TRIM28, TSPAN6, ALDH5A1, GAST, CCDC13, FASTKD3, TEAD1, ARL10, UBQLNL, REPS1, ODF2, SCG3, PNPLA3, RPL26, NFE2L3, OSBPL9, LHX5, C2orf42, RPL4,
WBP4, PTTG1IP, SLC9B1, NIM1K, UBLCP1, ATP7B, DNAL4, GXYLT1, LRIG1, ARPC1B, TPPP3, MDGA1, TLE2, EZH1, DIO1, LYZ, RAPGEF3, MRO, VEGFA
